Organism: Homo sapiens
Source: Harmonizome dataset GO Biological Process Annotations 2015
Set type: biological process

Genes (2522):
TCEAL5, CBFA2T3, NR3C1, POLR3F, EYA1, ZBTB25, CTBP2, SUV39H1, ZNF594, TCEAL2, SP2, RPL10A, THRA, PITX3, ATF4, HMX1, CARM1, CCNK, ZNF440, TRIB3, ZNF761, SNW1, TFEB, TAL1, ZNF705G,
VPS72, PAF1, ZFP57, TAF3, EREG, PURB, ATF1, SAP30, POU6F2, ZNF160, SNAI2, ALX4, CNOT7, HLF, SIM2, ETV7, ELL3, REST, NPAT, CITED1, ZNF710, ZNF441, MAPK1, ZNF541, ELK3,
CDKN2B, PML, ZBTB48, ZKSCAN1, BUD23, ZNF254, POLR2A, ZNF556, TCEANC, RPL41, THRB, ZNF644, HOXD11, ZNF511, RPL26, KDM3A, ZNF367, HIVEP3, SMAD9, ABLIM3, NFAT5, ZNF827, TFB2M, SSBP3, ZIC3,
RRN3, NFKB1, UHRF1, ZNF578, MAPK3, ARID3B, TWNK, PHF1, THRSP, POLR2G, ZNF142, NIFK, WDR5, IGHMBP2, EGR2, ZNF681, CDCA7, PPARG, SRCAP, BIRC2, ZNF703, PUF60, JDP2, SLC2A4RG, HOXB5,
ZNF34, EP300, ZNF841, FOXE1, PTMA, ZNF554, FAM120B, PKNOX1, NEUROD1, CHTOP, NCBP2, ZNF221, ZNF518A, POU4F1, ZXDB, HOXA11, EBF4, ZNF266, SRSF7, ZNF283, COPS5, RXRB, HEXIM1, ZNF410, SRSF9,
INO80B, FEZF2, HIRA, TBX4, ZNF735, HIF1AN, MYBL2, KLF7, KMT2E, MAK, HOXC9, NUP42, RPL36, TBPL2, CNOT10, HELT, ZMYND11, PTH, ZNF43, ZNF605, KMT5C, PRDM8, TRIM37, NUP205, ZNF230,
SERTAD3, ABRA, ATXN3, ZNF462, GATA6, ZNF3, SOX7, ZNF385A, ATG7, NAT14, CBFB, NR1H4, ASCL4, L3MBTL2, NUDT21, NKRF, ZNF284, KDM4A, HES7, TBL1XR1, PBRM1, GCFC2, SOX30, MYNN, CXXC1,
HMGA2, CDK9, SLC25A33, TLE5, HOXC5, ZNF805, DEDD2, ZNF749, ZNF551, HDAC1, MED20, MED28, CDYL, GATAD2B, MAMSTR, CTR9, DDX3X, RNF4, ZNF581, MIER3, FOXD2, ELL2, EAF1, ZCCHC12, NAB2,
PELP1, MEOX2, AEBP1, ZBTB24, ZBTB6, MECP2, ZNF91, ZNF274, ZGPAT, PATZ1, MYBL1, CRCP, KDM8, GSX1, SP9, HDAC8, ZNF76, SIX3, CHD7, FOXD4L5, NOCT, RPS8, HEXIM2, ZFP28, MLLT3,
HSF1, FOXN2, NEUROG2, HEYL, ZBTB37, NOC2L, CITED2, ZNF624, LBX2, CUX1, ATF7, KLF16, CEBPZ, ZNF846, NEUROG3, XRN2, MAFB, ZNF302, SATB2, SP8, CTCF, RPL8, SBNO2, MTF1, ATF2,
CRY1, IRF6, HSPA8, MAZ, TXN, KLF17, TFCP2L1, RTF1, TAF12, RFX3, CREB3L2, MYT1, ZGLP1, ATF7IP, MRTFB, TMEM18, ZNF500, ZSCAN16, TRIM22, FERD3L, ALX1, ZNF133, VEZF1, ZNF483, PIAS4,
ZNF655, DDX17, DDX54, TAF10, ZNF311, CNOT3, ELP4, SIX1, ZNF777, KDM4D, MAGOH, RPS15A, THRAP3, ESR2, EDF1, TCF21, ZNF433, ELP6, NR2F2, YAP1, CBX6, KLF3, FOXP3, FOXC1, LMO4,
HESX1, ZNF566, SOX1, KAT7, BCLAF1, ZNF471, ZNF98, KMT5A, OLIG1, TLX2, TEAD4, ZBTB49, CSNK2A1, ZNF775, ECD, KANK1, ZNF135, ZNF785, BAZ2A, TBL1X, ZNF174, RPL35A, HOXB2, VGLL4, SAP18,
RXRA, EGR4, RPLP2, AAAS, MORF4L1, ZNF813, ATXN7L3, DCANP1, TAL2, KLF2, ZNF585A, MRPL12, ATAD2, MEF2D, LYL1, CUX2, HDAC2, IRF5, ZNF569, POLR3K, ZNF138, ZNF560, SOX2, SIRT7, ZNF639,
ZNF143, BRD8, RUNX1T1, BRF2, XBP1, LBX1, POU5F2, CREB5, PPP1R10, TCF7, ZNF141, AKIRIN2, PHF6, AFF4, TFE3, ZNF317, CNOT11, NFYA, ESF1, ZNF875, SRY, NUP188, NR2F1, CPSF7, TGIF2LX,
FOXA2, ZNF688, RPL14, RPL32, ZNF253, RPL7, HIF3A, NR0B2, ZNF750, RCOR3, RPS3A, MPHOSPH8, IKZF3, FOXL1, ZNF197, EBF2, ZNF793, SREBF2, ZNF641, NOTCH1, FOXF2, PLAGL2, HELLS, MTERF2, ZNF451,
ZNF837, KAT6B, ZNF280B, WWTR1, ZBTB14, HLX, RUVBL2, SKOR2, THAP7, ZNF154, PHF19, MYCBP, ZNF225, ISX, HMBOX1, PPP1R8, POU3F4, MLXIP, ELL, COMMD7, NRIP2, MLLT1, ACTR8, RPL13, GATA4,
NSD1, NDN, MTERF3, CEBPA, PADI4, ZNF285, MEIS2, SMYD2, ASXL1, RPL4, LMCD1, TARDBP, MYBBP1A, KAT2A, RFX4, ESRRB, PHOX2B, ZNF362, GTF2A2, ERCC2, TCF15, NFYC, SSX3, ZNF205, POLRMT,
HOXD3, ZNF660, ASXL2, NPPA, RPS5, RUNX2, TRIM33, TERT, ZNF479, SP7, DDIT3, ING3, GABPA, FOXR1, ZNF326, ZNF570, SCAND1, PCGF1, EID1, CREBZF, PHOX2A, BNC2, TFAM, CHURC1, ZNF316,
ZSCAN20, ZNF93, ZSCAN32, ZNF787, SOX18, ZNF771, ZNF808, BRD4, PRDM16, ZNF582, TRIM24, SALL4, CASP8AP2, MXD4, ICE2, GTF3C3, SERPINE1, ZNF2, CHD4, ZNF687, TXNIP, CENPU, LDB1, PTGER3, ZNF829,
ZKSCAN3, POLR3C, TCF7L2, ZNF438, PRMT7, ZNF114, ZNF766, COMMD6, COMMD3, DMRTB1, RB1, NR2F6, HOXB1, TCEA2, ZIC1, ZNF510, RPS14, ASCL3, MAFA, ZNF181, MED19, HEY2, PRMT6, ZBTB44, CSRNP3,
ZNF414, ZNF746, ZNF580, FOXQ1, ZNF429, RORC, LMX1A, ZNF577, MED6, CCNT2, NUP54, NUP210, PSPC1, TBX5, BTF3, HES5, ZNF562, GTF2F1, RPS11, CREB3L1, PBX4, SNAPC1, ZNF776, ZNF729, MBD3,
HOXA9, TTF2, MAFF, FOXC2, BATF2, FOXB2, SFMBT1, ZNF277, CRTC3, VDR, CREB3, NR1I2, YY2, HOXA5, PAX7, HNRNPDL, ZNF121, FOXP2, BTK, IFT57, HDAC4, PHF11, ZNF662, TWIST1, PAXBP1,
TAF2, MEOX1, ZBTB33, GSX2, GABPB1, VPS25, SARS2, ZNF345, PARP15, ZNF322, PHF10, PPM1A, TCEANC2, SRSF1, PSTK, RBM8A, HBP1, CCNT1, EHF, HOXC12, ZNF559, POLA1, ZNF845, ANG, ZNF669,
GTF3A, DMBX1, SP3, ZBTB20, ZFHX2, GTF2H5, ZFHX3, UBE2L3, ZNF358, ARGLU1, PTTG1, ZFP3, NR1D1, CALCOCO1, EPC2, ZNF165, DPRX, FOXJ3, ZMIZ2, SCML4, ZNF70, ZNF684, EGR1, ZNF445, COMMD10,
CIITA, HOXC13, SPOCD1, SETD2, SMARCA2, SMAD5, NFKBIZ, SUPT6H, KLF8, TCEA3, RING1, PRR13, TAF5, ZNF473, TBR1, RPL37A, FUBP1, NUP35, ZNF251, NOTCH3, NKX2-6, CDK8, ZNF425, ZFX, RBPJ,
SP4, SMARCC2, ZNF391, POLR2B, NLK, EDRF1, ZNF883, RIOX2, ZNF600, CDX4, SOX3, SUPT16H, ZNF281, JAZF1, ZNF677, RRP8, PHB1, SIRT2, ZNF320, RPS3, LPIN2, PHF21A, TXLNG, TADA1, PRIMPOL,
RPL26L1, SMARCC1, FOXO1, ZNF519, NHLH1, GMEB1, LPIN1, ZNF395, WASL, ELOA2, LHX3, SP5, SUPT7L, BBX, ZSCAN23, LMO3, KDM7A, GBX2, BARHL2, PHF2, RPS24, ZNF878, MOV10, DMRTA1, ZNF287,
UPF3B, ZNF579, E2F7, ZNF557, RPS28, RPAP1, KMT2B, ZNF83, TP53INP1, ARID2, URI1, GMEB2, TCEAL7, RO60, POLR1E, HNRNPD, ALX3, SNRPE, ZNF226, OVOL1, CREM, ZNF630, PAPOLA, PPARD, ZBTB47,
PHTF1, FIGLA, ZNF727, RCOR1, DEDD, ETS2, GTF3C1, MBD1, SNAPC2, NR4A2, ERG, TRAF7, ZNF606, PERM1, ZNF273, ZNF286A, TEFM, SEH1L, TBP, RPS7, ZBTB43, POLR3D, TSHZ3, SARS1, TAF8,
TAF9B, ACTR5, HES6, HDAC7, ZNF37A, BRD9, ZNF341, RNF2, KDM2A, NR6A1, HNF4A, ZNF215, GTF2E1, ARNT, FOXS1, ZNF507, CREB1, L3MBTL1, ARID5A, ZNF223, ZNF468, MBD3L3, VAX1, CSNK2A2, ZNF404,
ZNF593, FOXH1, HSF4, SAP25, AKNA, KLF10, CHD3, ZNF45, HABP4, SIX5, PIR, ZNF737, GTF2B, BCOR, DUX4L4, NFKB2, GTF3C5, TCEAL8, ZNF572, AGO1, GTF3C4, PHF8, MEF2A, PCGF6, RPS23,
DUX1, PRKAA1, ASF1A, MCRS1, IRAK1BP1, ZNF627, EIF2AK2, ZFAT, NR1H2, WAC, INO80D, STAT1, ZNF469, HDGFL2, LZTS1, ZNF268, TGIF2LY, HOXA2, ZNF543, MAPK14, CPSF1, ZNF132, HAND1, CEBPB, FAM170A,
ZFP2, MSX2, CPSF2, DVL1, L3MBTL3, NACA, ZNF41, PHF12, SCX, CTNND1, HIF1A, MSGN1, ZNF548, ZNF586, NR3C2, POU3F1, ZBTB39, GATA5, HR, FOXA1, ZNF35, ZNF398, ZNF71, ZNF117, SP6,
BIRC5, KDM3B, ZNF610, ZNF17, MRGBP, ZNF420, TFAP2B, MED24, MED23, SSX7, MED13L, PDX1, ZNF79, ATN1, BHLHE40, ZNF517, SMAD2, ZNF75D, CGGBP1, ZNF736, TRIM27, UCHL5, RPL27, FUBP3, ZNF614,
GCM2, ZNF90, NOL11, POLR1H, OTP, FHL2, POLR1C, XRCC5, PPARGC1A, TFCP2, ZNF573, AGO2, FASLG, ZBTB2, ZFP62, ZXDA, LMX1B, EGR3, ZFHX4, ZNF347, NR2C1, BSX, ZNF648, DMRT3, RFX8,
POU4F2, ZNF618, ZNF10, PRDM1, MECOM, MAP3K9, ZNF732, TCF20, TCF4, SUDS3, DENND4A, MTA1, ZNF730, SCRT2, GTF2A1L, ZNF799, LSM10, ZNF227, ZBTB32, POU2F1, FOXR2, RPL28, CREBBP, ZSCAN5A, SOX8,
MED14, SKIL, TAF1A, EPC1, PNN, BRMS1, PRDM6, DEPDC1, HOXA4, ZNF324B, ZSCAN18, ZNF69, PROX2, ZNF491, TAF5L, NFXL1, ERN2, ZBTB7A, COPS2, WWC1, KMT5B, ATF5, BMPR2, NACC2, ZNF12,
KANK2, ZNF23, ZBTB21, TFAP2D, ZNF823, DHX38, ZNF24, CDCA7L, SHOX, LRRFIP1, DYNLL1, IRF2, XRCC6, BZW1, USF2, ZNF653, TBX2, ZNF461, DDI2, PRKCB, EAF2, CHD1, TDG, FOXD4L6, PIAS3,
ZBTB1, SRSF4, RPL3L, SNF8, ZNF501, APEX1, COPRS, ATG16L1, IKZF1, TBX3, CHD8, ZNF565, REL, ASCC2, COMMD1, RCBTB1, GTF2H3, RPL21, ZC3H8, PAX6, TRIP11, HEY1, ZNF296, ASH2L, FOSL1,
ZBTB26, HELZ2, HIPK2, NRIP1, AFF3, ZNF658, EWSR1, ZNF620, RBL1, NKAP, ZFP92, ZNF92, HMG20A, PCBD1, PAX4, JMJD1C, MESP1, ZNF574, CEBPG, TERF2IP, KLF15, ZFP64, CSTF3, BARX1, ZNF689,
SAP30BP, NFATC4, TEF, ZNF318, NEUROD6, RELA, MSC, NR4A3, DNTTIP2, MBD3L1, ARID5B, CIDEA, RPS12, MEF2C, ZNF222, ATOH7, DDX1, ZNF626, USP21, ZNF615, ZNF708, GTF2IRD2B, CDC40, UBA52, ZBTB5,
MXD3, POLR1B, MGA, ZKSCAN4, GTF2F2, RHOXF1, FOXO4, TBX22, SKI, ZNF229, POLR3B, CHCHD3, NR0B1, ERCC3, PPRC1, CLP1, ELOC, GTF3C6, HES3, LMO2, CNOT6, MIER2, ZNF534, ZNF202, MTERF4,
ZNF526, MAML2, CRX, SGF29, CHD5, E2F1, KLF9, CIRSR, MCTS1, GFI1B, KHSRP, ZKSCAN8, TAF7, HOXA3, ZNF670, UBC, ZSCAN10, ZNF22, PLAG1, NUP107, BAHD1, KLF13, ELOF1, WTIP, DIDO1,
NUPR1, SMARCB1, ETV6, BRMS1L, ESX1, CREBRF, NUP153, ZBTB45, LRIF1, ZNF331, FOXN3, ZNF99, ZNF211, TRIP13, FLNA, LHX5, ZNF75A, ZBTB12, BAZ1A, ZNF701, FIZ1, SMARCA1, BCL11A, ZNF587, MXD1,
LHX6, ZNF540, MIER1, KLF12, FOXP4, CHD6, TOPORS, MYB, RBM15B, HIC1, NCOR1, ELP3, ZNF233, PPARGC1B, SFSWAP, HMX2, GLIS1, IRF1, C1D, KAT5, SP1, RAX2, LPXN, HAND2, ZNF14,
POLR1F, RFX1, ZNF576, TBPL1, ING5, HNF1A, RSF1, ID2, HOXC11, RPS27, SETX, ZNF506, ZNF599, ZNF679, NSD3, TCEAL3, RERE, TRIM28, RPS21, PARP1, RPRD1B, MAP2K6, FOXI3, KCTD1, MAP3K7,
FOXK1, DUXA, ZNF791, PPP1R1B, NFKBIB, BCL6, RIPPLY3, ZNF665, ZSCAN31, VGLL1, MNDA, ZNF239, CSRNP1, SCML2, OSR1, SRRT, ZNF136, ZNF700, PHF3, RBL2, ZMYM2, ZNF675, KHDRBS1, RPL23, ZNF782,
POU5F1B, ZNF18, TRNP1, CHAF1B, U2AF2, ZNF616, PDPK1, VGLL3, MORF4L2, ZNF419, PHF20, SOX10, PTF1A, FOXG1, ZNF234, CTDP1, PNRC2, AHRR, CNOT6L, YBX1, ADIRF, PAWR, LIN54, NKX6-3, ZBTB3,
RTRAF, ASCL1, ZSCAN1, ZSCAN29, RPS29, NKX3-1, GZF1, CCNL1, ZMYND15, NELFA, NCOA1, RPS17, CIART, BMPR1A, NAA15, ZNF668, FEV, PQBP1, KDM4C, KMT2C, SMARCD2, MYOG, BACH2, TFDP1, ZNF667,
IL33, IFI16, IRF4, ZNF335, TAF1C, ATF3, SMARCD3, IWS1, CSTF2, ZNF219, GTF2E2, SPIB, DMRTC2, ZNF772, POLR2I, PER3, POLR2E, TPR, ZNF671, TFAP2E, ZSCAN5B, DACH2, SUPT4H1, RGS12, TCOF1,
SS18, RPL38, NPAS1, OLIG3, ASH1L, RARB, HES1, PER1, GFI1, ILF2, MIXL1, TRPS1, ACTL6A, SAFB, CTBP1, HCFC1, ZNF180, CITED4, DR1, MED12, ZNF623, MED29, TBL1Y, RLIM, RPS4Y1,
FOXB1, ZNF486, SPDEF, HDAC11, IKBKG, CDC73, NUP98, MEN1, ZNF300, PHB2, KDM4B, FRYL, CCNH, NUP58, FOXD4L4, POLR3GL, PRIM2, ID1, ZNF454, PURA, SS18L1, ZNF107, NR2C2AP, TLE1, MAPK11,
RPSA, MAD2L2, ZNF467, NFE2L1, ZNF575, PRDM9, POLR1A, INSM1, ASCC3, TCF24, MAFG, BRPF1, ARX, RBPMS, SPI1, MACC1, EBF1, NKX2-2, THOC1, CRTC2, ZNF134, PGR, PWP1, SNAPC4, RPL6,
ERCC6, TSHZ1, ZNF485, BARHL1, JUNB, ZFP41, TEAD3, SLIRP, ENY2, ZNF676, MED4, GPBP1L1, ZNF527, ZNF721, CPSF3, TGIF1, TEAD2, CDK7, BMAL2, ZNF585B, ZNF416, SOX12, GPBP1, ZNF812P, ZNF460,
PROX1, TAF9, CTCFL, SRRM1, MAMLD1, RPL30, TBX20, CASZ1, RPS2, TBX21, CNOT8, STAT6, SNRPD3, ZHX2, SNAI3, ZNF426, HIC2, KLHL31, GTF2IRD1, ATXN3L, MLLT10, LEF1, DNMT1, ZNF354C, RPS9,
FOXO3, ZNF696, ADNP, ZNF547, COMMD8, EZH1, RNF111, MED15, ASXL3, ZNF536, USF1, MED25, SMYD1, MITF, ZNF584, ZBTB41, ZNF224, FOSB, CIC, ZNF208, ZIM3, TP53BP1, E2F6, ZFP82, HNRNPK,
ZNF781, ZSCAN26, LIMD1, KEAP1, ZNF552, ZNF44, GLI3, PCGF2, DVL2, GRHL1, CIDEC, HOXB9, ZNF432, HELB, FOXN4, ZNF865, TRIP4, CSRNP2, HOXB13, RYBP, NFIA, NFE4, ZNF394, NKX6-1, UBE2D3,
PBX1, YAF2, CCND1, ZNF629, CCN2, ZNF267, ZNF512, ONECUT2, ZNF564, DDX21, NRBF2, ELP1, IKZF2, HTATSF1, ELOA3DP, ZNF532, NRL, COL4A2, SPATA24, CC2D1A, CTNNB1, NKX2-5, ZNF607, IRF8, ZNF84,
KCNIP3, MNAT1, NSD2, CHD9, BHLHA15, DRG1, SRSF5, PRDM15, CBX3, MED21, YEATS4, ARID1B, ATRX, HOPX, BCL3, TEAD1, RPL39, SRFBP1, ZNF652, HOMEZ, ELP5, USP16, RPL13A, TBX18, RRAGC,
ZNF80, HNF1B, RPS20, ZNF232, ZBTB7B, ATXN1, NUP93, PPP1R13L, ZBTB16, NEDD4L, ATXN7, ELF5, PREB, ZNF415, RPL12, GTF2I, CTNND2, ZNF77, LHX1, ZNF383, ZNF470, DDN, PKN2, TIMELESS, RPL34,
ZNF558, SEPSECS, ZNF16, CNBP, NR5A2, TADA2B, ZNF189, CAVIN4, TRERF1, GCM1, KHDRBS2, HMGA1, STAT5A, ZNF821, COMMD9, NUP85, GRHL3, BCL11B, PAX9, EPAS1, ZNF778, GBX1, YY1, PHTF2, RREB1,
UIMC1, CDX2, VAX2, HOXC6, CBX4, TCF25, RBBP7, KMT2D, ZNF596, MYF6, RPLP1, YY1AP1, ZNF101, CREB3L3, KAT8, ZNF175, HSF2BP, ZNF790, SSX1, ZBTB4, MYF5, USP9X, SCYL1, UBB, OVOL2,
ZNF490, TAF1D, IRF2BP1, ZNF493, ZNF195, SLTM, POLR3G, ARID4B, ZBTB46, MED7, SOX4, ZNF417, ACAD8, ZBTB22, NFRKB, PARP14, NELFCD, ZNF333, HOXD4, ELF1, ZNF709, KLF1, FOXI1, ZBED6, POLR2L,
ZNF337, LIN52, INO80C, ARGFX, GLIS2, TRIP6, KDM4E, ELOB, ARID4A, DPPA2, HOXC4, DTX1, ANP32A, ZNF763, NFATC2, HDAC5, EFCAB6, MAML3, MTPAP, ZNF714, TADA2A, MEAF6, DCAF1, HDAC6, ZNF707,
ZKSCAN7, EMSY, ZNF705A, ARID3C, FOXD3, SMARCA4, SPIN1, PAPOLB, ARRB1, GLI2, DBP, ZNF343, PRDM12, GATAD2A, ZNF862, ZNF282, EID3, SUPT3H, NUP160, ZNF567, SIX4, NUP214, E2F4, ATXN1L, DMTF1,
ZNF718, RUNX1, ZNF350, NOTO, STAT3, NR1H3, NRBP1, SF1, NELFB, PITX1, FOXK2, ZNF32, PTPN14, KMT2A, DNAJC2, APBB1, RPS18, CIPC, E2F5, CCNC, RBBP4, DPY30, RPL19, SNRPF, POLR2C,
POU2F2, SRSF3, SMURF2, ZNF184, RCOR2, MESP2, ZNF250, POU3F2, PIAS1, INSM2, ELK4, ASCL2, NUP43, CHEK2, PAX2, JUN, ZNF257, SPIC, RUVBL1, ZNF611, LBH, SP100, RELB, SOX15, LHX4,
BPTF, HOXC10, NMI, ZNF512B, MYCBP2, ZNF497, TSHZ2, STAT5B, AIRE, CSTF1, BRF1, RFXANK, PRKN, POLR3A, NUP155, SPEN, TADA3, ERBB4, ZNF850, ENO1, HOXA10, EID2, E4F1, MYPOP, BRWD1,
ZZZ3, BRDT, ZNF619, HLTF, LCORL, FOSL2, SMAD7, MMS19, POLR2M, NFE2L2, JADE1, ADRM1, SCAI, ZNF697, MED9, NOBOX, ZNF844, SND1, ID4, BCORL1, RPLP0, EYA4, ZNF25, POU6F1, MYT1L,
CNOT1, IL16, CCAR1, SARNP, PCGF3, HMG20B, VIPAS39, NEUROD2, FOXM1, ST18, MED17, TRAPPC2, SRF, NCOA3, BATF3, RPL18A, ITGB3BP, SIN3B, KAT2B, POLR2K, HOXA13, ZNF74, EOMES, RNGTT, RNMT,
ZNF786, TCERG1, SMAD6, LHX2, RPL36A, ZNF628, ZNF140, SAMD4B, NFIC, RPL11, ELP2, IRF7, ATOH8, POLR2D, RAX, ZNF683, NPM3, DMAP1, ZNF780B, RPS27A, ETV3, TCFL5, TBX10, TAF6L, ZNF48,
HIPK3, ZNF503, CREB3L4, PAX5, KLF11, SMAD1, ZNF513, MED8, POLR1G, NFIX, TCEA1, RFX5, ELOA3BP, KDM2B, HIPK1, ATOH1, SREBF1, MLXIPL, EID2B, KLF5, TSPYL2, VSX2, MED31, ETV5, YBX3,
RPL35, NOTCH4, NCOA2, HOXB6, MYSM1, SERTAD2, ZNF443, NCOA5, RNF14, NR5A1, ERN1, TFDP3, E2F2, PIAS2, SPZ1, ZBTB18, TBXT, ZNF212, HDGF, DRGX, TFPT, ZNF418, MNT, PTOV1, ESRRA,
ZFP90, PRKAA2, SOX9, ZNF124, RASL11A, ZNF431, ONECUT1, ETV3L, RPL3, COMMD4, LTF, MED27, CBX7, NR2C2, MAGEA1, CC2D1B, SOX14, RBMX, ZFY, GTF2H1, ADNP2, CAMTA1, BARX2, MED30, MCIDAS,
RORA, TGS1, FOXA3, ZNF430, E2F3, CCDC85B, ZNF85, ZBTB35, PITX2, ZNF518B, TGFB1I1, ELF4, ZNF480, LIN9, NELFE, ERF, IRX5, NR2E3, JMJD6, EYA3, TCF12, ZNF276, ZNF436, ZFP30, ARID1A,
NKX3-2, ZNF236, PSIP1, SCAF1, PEG3, THAP1, ZXDC, SALL3, TBX15, HINT1, MKX, DHX36, VOPP1, ZNF816, SCML1, CBX2, SERTAD1, BACH1, BANP, SAP30L, STAT4, GATA1, NPAS4, ZNF217, ZNF112,
ZNF200, SRSF6, POLR1D, UTP4, ZNF324, CLOCK, ZNF33B, SOX13, SNAPC5, ZNF19, CBX8, PAXIP1, ZNF148, ZNF674, KDM1A, RFC1, SNRPG, SLC30A9, TFAP4, ZNF366, HOXD10, RPL24, SETD3, FLI1, NR1I3,
HOXB3, SMAD4, HIVEP2, MED22, FOXJ2, SETSIP, SUV39H2, JARID2, POLR3H, ZBTB38, RPL22, ZSCAN22, ZNF765, ZNF524, ZNF20, RPL15, DPF2, TAF6, MYOD1, ASCC1, FOXJ1, ZNF780A, SSRP1, RNPS1, GLIS3,
MYOCD, ZEB1, HOXB8, GRHL2, MLX, ZNF319, PNRC1, ZNF835, ZNF672, ICE1, BCL9L, ID3, ZNF546, ZNF649, HES4, NRF1, NFATC3, ZSCAN30, MAF, MAPK13, ZFPM1, NFX1, ZNF891, RPL7A, MRTFA,
SUPT5H, ZNF638, ZNF329, TCP10L, ZNF275, ZNF157, SCMH1, ZNF716, ABLIM2, ZNF740, IRF3, ETV2, PRDM10, BRD2, ZNF764, ZNF354A, ZSCAN9, GTF2IRD2, SALL2, MLF1, ZNF699, ZNF213, ZNF26, ZNF263, TCF7L1,
SALL1, NFIB, MED18, MSL3, NHLH2, PHRF1, DNTTIP1, ZNF692, BRD7, FOXD4, LSM11, ZNF664, ZNF100, HHEX, EBF3, FSTL3, AHR, NUP62, EED, MED10, HDAC9, PCF11, ABT1, SSX5, NEUROD4,
ZFPM2, ZNF354B, NANOG, PAX1, TFAP2A, FOXD1, RAE1, FOXD4L3, ZNF439, NUP133, ZNF248, ZNF484, CRTC1, TP63, ZNF592, UBE2D1, PPP5C, PLAGL1, FLII, MAPK12, BCAS3, PAX8, TCF19, NAB1, ZNF304,
SOHLH1, ATF6, RNASEK, KLF6, ETV1, SIN3A, SMAD3, DRAP1, SAFB2, ALKBH4, PRDM5, ATG16L2, NFYB, MBD3L4, TTF1, ZBTB17, ZNF625, MYRF, FOXN1, GTF2A1, LCOR, ZNF792, SETD1B, COMMD5, ZNF292,
DMRT1, ZNF711, TAF4, MYC, LIF, ARID3A, SETDB1, ZNF528, ALYREF, BHLHE22, HNRNPUL1, HNF4G, YBX2, ZNF646, HOXD8, CCDC59, ZNF514, KDM5A, ZHX3, ZEB2, ZNF30, ZNF549, POU5F1, WT1, MED1,
POU2F3, IRF2BP2, PA2G4, TAF11, BMAL1, POLR2H, ZNF488, RANBP2, SIRT1, NCOA4, ZNF81, HMGN5, ZNF155, HDAC10, COMMD2, TAF1L, EEF1D, SUZ12, INO80E, HOXA1, LRPPRC, ZNF774, RARG, E2F8, NCOA6,
ZNF423, NUP37, ZIC2, TAF13, TP73, FGFR1, ZBTB10, MBD2, TAF4B, CREBL2, ZBTB9, RPS4X, DAPK3, ZNF334, ZNF597, ZNF256, NOTCH2, HDAC3, RUNX3, ATMIN, ZNF260, ZIK1, FOXF1, NONO, ATP1B4,
VSX1, GATA2, ZNF550, SMARCA5, PKN1, ZNF521, UTF1, TCEAL1, RPS25, ZFP14, EEF1A1, SAP130, NKX2-1, PHF5A, RPAP2, ZNF7, ZNF621, LITAF, CHMP1A, HOXB4, ZNF396, PBX3, UNCX, ZNF286B, SOX11,
ZNF860, ZBTB34, HINFP, SKIC8, TOX2, ZNF789, FOXP1, ACTL6B, FOXD4L1, ZNF516, PRDM4, ETV4, MZF1, KDM1B, CAND2, FHIT, ATF7IP2, ESRRG, ZNF800, RBBP5, CCNL2, SLBP, POLR2J, BTG2, L3MBTL4,
DDX5, SOX17, RPS10, BAZ2B, RIOX1, ZBTB40, ZIM2, ZNF583, GABPB2, DPF3, PABPN1, SP110, IKZF5, PBX2, CNOT9, TENM1, HOXC8, C5AR1, MED13, RARA, CDC5L, FOXI2, ZNF784, RPS16, GTF2H4,
FOXE3, MXI1, PRMT5, TFDP2, NPAS2, MSX1, TET1, FOXL2, DEAF1, NFE2L3, NR4A1, ELF2, RNF10, ZNF530, FEZF1, NUP50, XAB2, ZNF561, ZNF496, CAMTA2, ZFP42, BNC1, MEIS1, ZNF705D, KDM5C,
RFX6, TFB1M, SOX21, HOXD13, ARRB2, NACC1, TRRAP, ZBTB11, SATB1, RPL18, ZFP37, SFPQ, ZSCAN4, ZNF492, ITGB1BP1, HES2, ZFP69, SETD7, POU2AF1, HSF2, ARHGAP22, UBTF, TLE3, HOXD1, RPL5,
AEBP2, POU1F1, IVNS1ABP, OLIG2, ZNF654, NKX2-8, ELK1, FOS, LOXL2, NPAS3, RPL9, DMRT2, ZNF33A, SKOR1, ZKSCAN2, RPL23A, BATF, JUND, BHLHE41, ZMIZ1, ZNF529, ZSCAN2, ELOA, NR1D2, VGLL2,
PSMC5, MED26, YLPM1, PRDM13, ZNF214, KHDRBS3, TP53, ZNF280C, ZNF682, ARHGAP35, PCGF5, BHLHA9, CEBPE, HMX3, ZNF713, RPS13, UBP1, ZNF397, HIP1, ZNF879, TOX3, TCEAL4, SUB1, BHLHE23, ATG5,
C1QBP, SETD1A, TWIST2, SRSF11, ZNF502, GATA3, ZNF169, HOXD12, BRD3, HOXD9, POU3F3, RFX2, NUP88, ESR1, ZNF182, ZKSCAN5, RIPPLY1, STAT2, AJUBA, SNRPB, KAT6A, RLF, MED12L, HOXA6, RPL37,
TBX6, RPS6, DPPA4, PRDM14, ZNF770, MAML1, HIVEP1, ZNF384, RBPJL, NR2E1, ZNF382, CEBPD, ZNF613, BDP1, CARF, ZNF235, ZNF442, LHX8, NCBP1, RPS19, ATF6B, POLR2F, ONECUT3, ZNF571, NCOA7,
SOX5, ERBB2, MAFK, DAXX, ZNF449, ZBTB8A, RPL10, TTLL5, NFIL3, MBTD1, ING2, ZNF563, TLE2, ZNF8, HOXA7, CHD2, SRA1, RNASEH1, OVOL3, PER2, HOXB7, RPL27A, NFE2, TXK, UXT,
ASF1B, TLE4, CNOT2, GLI1, ZNF836, ARNT2, MAX, ZNF544, ETS1, MYEF2, BAZ1B, ZNF264, ZNF568, TP53INP2, ZNF407, RXRG, ZNF57, USP22, SNAPC3, ELF3, SOX6, PAX3, RPL31, VPS36, TBX19,
NEUROG1, TRIM29, ZNF446, CAVIN1, RBM39, SCRT1, ZNF408, ZNF28, ZNF280D, ZHX1, KDM5B, IKZF4, LEO1, TMF1, PRDM2, KLF4, CRY2, HACE1, POM121, GTF3C2, ZSCAN25, ZFP69B, SIM1, ZNF444, AR,
THAP11, ZNF680, ZNF555, SRSF2, TSC22D1, SEC14L2, DLX5, MED16, RPS15, IRX3, ZNF726, IRF9, DEK, TFEC, TAF1, EYA2, MED11, TFAP2C, ZBTB42, PRIM1, MNX1, MDFIC, EZH2, ZSCAN21, TCF3,
TBX1, ZFP1, ZNF768, NFATC1, RB1CC1, MAF1, NCOR2, ZBTB8B, NKX2-3, TSC22D4, PPARA, DPF1, ZNF773, TNIP2, TAF1B, MIDEAS, MTERF1, HSF5, PRAME, ILF3, RPL29, ZNF280A

Gene set: rna biosynthetic process
The chemical reactions and pathways resulting in the formation of RNA, ribonucleic acid, one of the two main type of nucleic acid, consisting of a long, unbranched macromolecule formed from ribonucleotides joined in 3',5'-phosphodiester linkage. Includes polymerization of ribonucleotide monomers. Refers not only to transcription but also to e.g. viral RNA replication. (Gene Ontology, GO_0032774)
Link: http://amigo.geneontology.org/amigo/term/GO:0032774
